Pit cell, Stomach
Homo sapiens, CellMarker 2.0

Papers: Tracing the temporal-spatial transcriptome landscapes of the human fetal digestive tract using single-cell RNA-sequencing. Nature cell biology 2018 (PMID 29802404) | Human gastrointestinal epithelia of the esophagus, stomach, and duodenum resolved at single-cell resolution. Cell reports 2021 (PMID 33691112)
Tissue: Stomach
Condition: normal

Marker genes (15):
- GKN1 (gastrokine 1): experiment (PMID 33691112)
- FAHD2B (fumarylacetoacetate hydrolase domain containing 2B): single-cell sequencing (PMID 29802404)
- BLOC1S3 (biogenesis of lysosomal organelles complex 1 subunit 3): single-cell sequencing (PMID 29802404)
- ADAMTS6 (ADAM metallopeptidase with thrombospondin type 1 motif 6): single-cell sequencing (PMID 29802404)
- RSPO2 (R-spondin 2): single-cell sequencing (PMID 29802404)
- GREM2 (gremlin 2, DAN family BMP antagonist): single-cell sequencing (PMID 29802404)
- RBL1 (RB transcriptional corepressor like 1): single-cell sequencing (PMID 29802404)
- GALNT7 (polypeptide N-acetylgalactosaminyltransferase 7): single-cell sequencing (PMID 29802404)
- TMEM135 (transmembrane protein 135): single-cell sequencing (PMID 29802404)
- SALL4 (spalt like transcription factor 4): single-cell sequencing (PMID 29802404)
- DCUN1D3 (defective in cullin neddylation 1 domain containing 3): single-cell sequencing (PMID 29802404)
- ZNF747 (zinc finger protein 747): single-cell sequencing (PMID 29802404)
- GKN2 (gastrokine 2): experiment (PMID 33691112)
- NTN1 (netrin 1): single-cell sequencing (PMID 29802404)
- MBD1 (methyl-CpG binding domain protein 1): single-cell sequencing (PMID 29802404)
